hydrogen peroxide catabolic process
Xenopus tropicalis, Gene Ontology annotations

The chemical reactions and pathways resulting in the breakdown of hydrogen peroxide (H2O2).

Identifier: GO:0042744
Synonyms: H2O2 catabolic process; hydrogen peroxide breakdown; hydrogen peroxide catabolism; hydrogen peroxide degradation
Parent terms: is a catabolic process; is a hydrogen peroxide metabolic process
Aspect: biological process
Evidence codes: IBA biological aspect of ancestor; IEA electronic annotation

Genes annotated directly: acts upstream of or within, IEA | involved in, IBA (4):
cat cat.2 cat.3 LOC100494804

Genes annotated directly: involved in, IBA (6):
gpx1 prdx1 prdx2 prdx3 prdx4 prdx5
